Organism: Homo sapiens
Source: Enrichr library Virus-Host PPI P-HIPSTer 2020
Set type: human proteins that interact, or are predicted to interact, with a virus or viral protein
Resource: http://phipster.org/

Genes (56):
CSNK2A1, ERBB2, VCAM1, LILRB1, EP300, STAT3, EZR, ATM, GRK2, YWHAB, TERF1, MSN, CTNNB1, FN1, UBC, SUMO1, BAG3, LGALS1, APP, TARS1, ITGA4, CDK2, PIK3R1, SRC, BRCA1,
NPM1, PSMB6, SQSTM1, YWHAE, THBS1, YWHAH, RELA, B2M, YWHAG, ERBB3, HSPA5, AP2A1, STAT1, ENO1, TERF2, GRB2, UBD, PFAS, TRIM21, SFN, SUMO2, LILRB2, IGSF8, HLA-A, YWHAZ,
KIR3DS1, ARHGEF4, YWHAQ, NFKB1, EGFR, CD8A

Gene set: Norovirus Hu/GII.4/NIHIC27.2/2012/USA capsid protein VP1 (gene: VP1)
